regulation of stem cell division
Bos taurus, Gene Ontology annotations

Any process that modulates the frequency, rate or extent of stem cell division.

Identifier: GO:2000035
Synonyms: regulation of stem cell renewal
Parent terms: is a regulation of cell division
Regulates: regulates stem cell division
Aspect: biological process
Evidence codes: IEA electronic annotation; ISS sequence or structural similarity

Genes annotated directly (4):
- CDK2AP2 (cyclin dependent kinase 2 associated protein 2): involved in, ISS
- MLLT3 (MLLT3 super elongation complex subunit): involved in, IEA
- NANOG (Nanog homeobox): involved in, IEA
- SMYD5 (SMYD family member 5): involved in, IEA
